GO term: tRNA cytidine N4-acetyltransferase activity
Species: Homo sapiens
Database: Gene Ontology annotations
Description: Catalysis of the reaction: a cytidine in tRNA + acetyl-CoA + ATP + H2O = ADP + an N4-acetylcytidine in tRNA + CoA + H+ + phosphate.
Identifier: GO:0051392
Synonyms: tRNA N4-acetyltransferase activity
Parent terms: is a N-acetyltransferase activity; is a catalytic activity, acting on a tRNA
Aspect: molecular function
Evidence codes: IBA biological aspect of ancestor; IEA electronic annotation

Genes annotated directly (1):
- NAT10 (N-acetyltransferase 10): enables, IBA; IEA
